# Decreased circulating aldosterone concentration

Organism: Homo sapiens
Source: Human Phenotype Ontology gene annotations

Abnormally reduced levels of aldosterone.

Genes with this phenotype in their diseases (21):
- HSD3B2 (hydroxy-delta-5-steroid dehydrogenase, 3 beta- and steroid delta-isomerase 2): Congenital adrenal hyperplasia due to 3-beta-hydroxysteroid dehydrogenase deficiency (ORPHA:90791, frequent)
- CYP11A1 (cytochrome P450 family 11 subfamily A member 1): 46,XY difference of sex development-adrenal insufficiency due to CYP11A1 deficiency (ORPHA:168558, very frequent); Inherited isolated adrenal insufficiency due to partial CYP11A1 deficiency (ORPHA:289548, very frequent)
- NR0B1 (nuclear receptor subfamily 0 group B member 1): X-linked adrenal hypoplasia congenita (OMIM:300200)
- CYP11B1 (cytochrome P450 family 11 subfamily B member 1): congenital adrenal hyperplasia due to 11-beta-hydroxylase deficiency (OMIM:202010, 8/8)
- AIRE (autoimmune regulator): autoimmune polyendocrine syndrome type 1 (OMIM:240300); Autoimmune polyendocrinopathy type 1 (ORPHA:3453, very frequent)
- MC2R (melanocortin 2 receptor): Familial glucocorticoid deficiency (ORPHA:361, occasional)
- TRAPPC11 (trafficking protein particle complex subunit 11): Triple A syndrome (ORPHA:869, very rare)
- NR3C2 (nuclear receptor subfamily 3 group C member 2): pseudohyperaldosteronism type 2 (OMIM:605115)
- NR3C1 (nuclear receptor subfamily 3 group C member 1): Generalized glucocorticoid resistance syndrome (ORPHA:786, very frequent)
- TXNRD2 (thioredoxin reductase 2): Familial glucocorticoid deficiency (ORPHA:361, occasional)
- HSD11B2 (hydroxysteroid 11-beta dehydrogenase 2): apparent mineralocorticoid excess (OMIM:218030); Apparent mineralocorticoid excess (ORPHA:320, frequent)
- SCNN1B (sodium channel epithelial 1 subunit beta): Liddle syndrome 1 (OMIM:177200, 3/3)
- MRAP (melanocortin 2 receptor accessory protein): Familial glucocorticoid deficiency (ORPHA:361, occasional)
- STAR (steroidogenic acute regulatory protein): Familial glucocorticoid deficiency (ORPHA:361, occasional)
- SCNN1G (sodium channel epithelial 1 subunit gamma): Liddle syndrome 2 (OMIM:618114, 2/7)
- NNT (nicotinamide nucleotide transhydrogenase): Familial glucocorticoid deficiency (ORPHA:361, occasional)
- SCNN1A (sodium channel epithelial 1 subunit alpha): Liddle syndrome 3 (OMIM:618126, 2/2)
- CYP17A1 (cytochrome P450 family 17 subfamily A member 1): Congenital adrenal hyperplasia due to 17-alpha-hydroxylase deficiency (ORPHA:90793, frequent)
- CYP11B2 (cytochrome P450 family 11 subfamily B member 2): corticosterone methyloxidase type 1 deficiency (OMIM:203400); corticosterone methyloxidase type 2 deficiency (OMIM:610600, 1/1); Early-onset familial hypoaldosteronism (ORPHA:556030, frequent)
- AAAS (aladin WD repeat nucleoporin): Triple A syndrome (ORPHA:869, very rare); triple-A syndrome (OMIM:231550)
- GMPPA (GDP-mannose pyrophosphorylase A): Triple A syndrome (ORPHA:869, very rare)

Identifier: HP:0004319
Synonyms: Decreased aldosterone; Decreased aldosterone production; Decreased serum aldosterone; Hypoaldosteronism; Low blood aldosterone level; Mineralocorticoid insufficiency
Parent terms: is a Abnormal circulating aldosterone concentration
